# vitiligo

Organism: Drosophila melanogaster
Source: Alliance of Genome Resources disease annotations
Evidence codes: IEA electronic annotation

An autoimmune disease that causes depigmentation of patches of skin resulting from loss of function or death of melanoctyes.

Associated genes (13):
- Hr96 (Hormone receptor-like in 96): implicated via orthology, IEA based on VDR (Hsa)
- Toll-9 (Toll-9): implicated via orthology, IEA based on TLR2 (Hsa)
- Cat (Catalase): implicated via orthology, IEA based on CAT (Hsa) | marker via orthology, IEA based on CAT (Hsa)
- Nct (Nicastrin): implicated via orthology, IEA based on ncstn (Dre)
- eg (eagle): implicated via orthology, IEA based on ESR1 (Hsa)
- CG8197 (uncharacterized protein): implicated via orthology, IEA based on NLRP1 (Hsa)
- Sod2 (Superoxide dismutase 2 (Mn)): implicated via orthology, IEA based on SOD2 (Hsa)
- CG11980 (uncharacterized protein): implicated via orthology, IEA based on MYG1 (Sce)
- Prosbeta1 (Proteasome beta1 subunit): implicated via orthology, IEA based on PSMB9 (Hsa)
- Tl (Toll): implicated via orthology, IEA based on TLR2 (Hsa), TLR4 (Hsa)
- Tehao (tehao): implicated via orthology, IEA based on TLR2 (Hsa), TLR4 (Hsa)
- CatB (Catalase B): implicated via orthology, IEA based on CAT (Hsa) | marker via orthology, IEA based on CAT (Hsa)
- Hsc70-1 (Heat shock protein 70 cognate 1): implicated via orthology, IEA based on HSPA1A (Hsa)

Identifier: DOID:12306
Synonyms: SLEV1; vitiligo-related systemic lupus erythematosus; VTLG
Parent terms: is a autoimmune disease of skin and connective tissue; is a Hypopigmentation
